Organism: Homo sapiens
Source: Enrichr library BioPlex 2017
Set type: proteins that physically interact with the named protein or belong to its complex
Resource: http://bioplex.hms.harvard.edu/

Genes (16):
- CDH5 (cadherin 5)
- GPBP1L1 (GC-rich promoter binding protein 1 like 1)
- GPR156 (G protein-coupled receptor 156)
- IKZF1 (IKAROS family zinc finger 1)
- INTU (inturned planar cell polarity protein)
- KANSL1 (KAT8 regulatory NSL complex subunit 1)
- MRPS15 (mitochondrial ribosomal protein S15)
- NECAB1 (N-terminal EF-hand calcium binding protein 1)
- PHF20 (PHD finger protein 20)
- RTN2 (reticulon 2)
- RUVBL1 (RuvB like AAA ATPase 1)
- RUVBL2 (RuvB like AAA ATPase 2)
- TNFRSF1A (TNF receptor superfamily member 1A)
- TRIM44 (TRIM family member 44)
- TULP3 (TUB like protein 3)
- UCHL5 (ubiquitin C-terminal hydrolase L5)

Gene set: MCRS1
